cerebral cortex GABAergic interneuron migration
Mus musculus, Gene Ontology annotations

The migration of GABAergic interneuron precursors from the subpallium to the cerebral cortex.

Identifier: GO:0021853
Parent terms: is a interneuron migration from the subpallium to the cortex; is a interneuron migration; part of cerebral cortex GABAergic interneuron development
Aspect: biological process
Evidence codes: IMP mutant phenotype

Genes annotated directly (6):
- Arx (aristaless related homeobox): acts upstream of or within, IMP (occurs in cerebral cortex; results in movement of GABAergic neuron) PMID:17460091
- Cntn2 (contactin 2): acts upstream of or within, IMP (occurs in cerebral cortex; results in movement of GABAergic neuron) PMID:11714688
- Drd1 (dopamine receptor D1): acts upstream of or within, IMP (occurs in telencephalon; results in movement of GABAergic neuron) PMID:17409246
- Drd2 (dopamine receptor D2): acts upstream of or within, IMP (occurs in telencephalon; results in movement of GABAergic neuron) PMID:17409246
- Fezf2 (Fez family zinc finger 2): acts upstream of or within, IMP (occurs in neocortex layer; results in movement of GABAergic interneuron) PMID:21338885
- Lhx6 (LIM homeobox protein 6): acts upstream of or within, IMP (occurs in cerebral cortex; results in movement of GABAergic neuron) PMID:17376969
